microRNA set: ZBTB33
Species: Homo sapiens
Database: miEAA, miRTarBase mature

microRNAs (84):
- hsa-miR-302a-3p
- hsa-miR-1468-3p
- hsa-miR-548f-5p
- hsa-miR-3613-3p
- hsa-miR-17-5p
- hsa-miR-181d-5p
- hsa-miR-302e
- hsa-miR-181c-5p
- hsa-miR-372-3p
- hsa-miR-526b-3p
- hsa-miR-4796-3p
- hsa-miR-5696
- hsa-miR-6783-5p
- hsa-miR-761
- hsa-miR-1279
- hsa-miR-302c-3p
- hsa-miR-320a-3p
- hsa-miR-545-5p
- hsa-miR-15a-5p
- hsa-miR-548x-5p
- hsa-miR-548ah-5p
- hsa-miR-6782-3p
- hsa-miR-373-3p
- hsa-miR-548g-5p
- hsa-miR-4729
- hsa-miR-15b-5p
- hsa-miR-302b-5p
- hsa-miR-6739-5p
- hsa-miR-548aj-5p
- hsa-miR-106b-5p
- hsa-miR-3609
- hsa-miR-4291
- hsa-miR-5582-5p
- hsa-miR-4797-5p
- hsa-miR-3153
- hsa-miR-186-5p
- hsa-miR-3622a-5p
- hsa-miR-195-5p
- hsa-miR-3619-5p
- hsa-miR-411-5p
- hsa-miR-302d-3p
- hsa-miR-548c-3p
- hsa-miR-4647
- hsa-miR-320d
- hsa-miR-181a-5p
- hsa-miR-16-5p
- hsa-miR-20b-5p
- hsa-miR-519d-3p
- hsa-miR-192-5p
- hsa-miR-527
- hsa-miR-93-5p
- hsa-miR-520c-3p
- hsa-miR-922
- hsa-miR-3179
- hsa-miR-181b-5p
- hsa-miR-520e-3p
- hsa-miR-106a-5p
- hsa-miR-4429
- hsa-miR-892c-5p
- hsa-miR-450b-5p
- hsa-miR-214-3p
- hsa-miR-548aw
- hsa-miR-3202
- hsa-miR-1537-5p
- hsa-miR-6733-5p
- hsa-miR-4423-3p
- hsa-miR-520d-3p
- hsa-miR-4533
- hsa-miR-506-5p
- hsa-miR-6806-5p
- hsa-miR-518a-5p
- hsa-miR-520b-3p
- hsa-miR-4426
- hsa-miR-4802-3p
- hsa-miR-4662b
- hsa-miR-320b
- hsa-miR-361-5p
- hsa-miR-513b-3p
- hsa-miR-215-5p
- hsa-miR-302b-3p
- hsa-miR-20a-5p
- hsa-miR-320c
- hsa-miR-6074
- hsa-miR-520a-3p
